Elevated circulating growth hormone concentration
Homo sapiens, Human Phenotype Ontology gene annotations

Acromegaly is a condition resulting from overproduction of growth hormone by the pituitary gland in persons with closed epiphyses, and consists chiefly in the enlargement of the distal parts of the body. The circumference of the skull increases, the nose becomes broad, the tongue becomes enlarged, the facial features become coarsened, the mandible grows excessively, and the teeth become separated. The fingers and toes grow chiefly in thickness.

Identifier: HP:0000845
Synonyms: Elevated circulating somatotropin concentration; Growth hormone excess; Somatotropin excess
Parent terms: is a Hyperpituitarism; is a Abnormal circulating growth hormone concentration

Genes with this phenotype in their diseases (15):
- ABAT (4-aminobutyrate aminotransferase): Gamma-aminobutyric acid transaminase deficiency (ORPHA:2066, frequent)
- AIP (AHR interacting HSP90 co-chaperone): Acromegaly (ORPHA:963, very frequent); growth hormone secreting pituitary adenoma 1 (OMIM:102200); Prolactinoma (ORPHA:2965, occasional); 1 more
- CDH23 (cadherin related 23): TSH-secreting pituitary adenoma (ORPHA:91347, occasional); Prolactinoma (ORPHA:2965, occasional)
- CDKN1B (cyclin dependent kinase inhibitor 1B): Multiple endocrine neoplasia type 1 (ORPHA:652, occasional); multiple endocrine neoplasia type 4 (OMIM:610755); Multiple endocrine neoplasia type 4 (ORPHA:276152, frequent)
- CDKN2B (cyclin dependent kinase inhibitor 2B): Multiple endocrine neoplasia type 1 (ORPHA:652, occasional)
- GNAS (GNAS complex locus): McCune-Albright syndrome (OMIM:174800); McCune-Albright syndrome (ORPHA:562, occasional); pituitary adenoma 3 (OMIM:617686)
- GPR101 (G protein-coupled receptor 101): Acromegaly (ORPHA:963, very frequent); pituitary adenoma, growth hormone-secreting, 2 (OMIM:300943); Chromosome Xq26.3 Duplication Syndrome (OMIM:300942, 27/27)
- HPGD (15-hydroxyprostaglandin dehydrogenase): Pachydermoperiostosis (ORPHA:2796, occasional)
- IGF1 (insulin like growth factor 1): growth delay due to insulin-like growth factor type 1 deficiency (OMIM:608747, 1/1)
- KCNJ11 (potassium inwardly rectifying channel subfamily J member 11): Autosomal recessive hyperinsulinism due to Kir6.2 deficiency (ORPHA:79644, frequent)
- MEN1 (menin 1): Multiple endocrine neoplasia type 1 (ORPHA:652, occasional); multiple endocrine neoplasia type 1 (OMIM:131100); Prolactinoma (ORPHA:2965, occasional); 1 more
- PDE11A (phosphodiesterase 11A): Carney complex (ORPHA:1359, frequent)
- PMM2 (phosphomannomutase 2): PMM2-CDG (ORPHA:79318, occasional)
- PRKAR1A (protein kinase cAMP-dependent type I regulatory subunit alpha): Carney complex, type 1 (OMIM:160980); Carney complex (ORPHA:1359, frequent)
- SLCO2A1 (solute carrier organic anion transporter family member 2A1): Pachydermoperiostosis (ORPHA:2796, occasional)
